Organism: Escherichia coli K-12
Source: Gene Ontology annotations
Aspect: biological process
Evidence codes: IMP mutant phenotype

Genes annotated directly (1):
- malE (maltose ABC transporter periplasmic binding protein): acts upstream of or within, IMP PMID:1091624; IMP PMID:1429629

GO term: detection of maltose stimulus
The series of events in which a maltose stimulus is received by a cell and converted into a molecular signal.
Identifier: GO:0034289
Parent terms: is a response to maltose; is a detection of disaccharide stimulus
